Gene set: hep2
Species: Homo sapiens
Database: Harmonizome dataset GeneRIF Biological Term Annotations
Set type: biological term
Association: gene-biological term associations from literature-supported statements describing functions of genes
Measurement: association by literature curation

Genes (55):
AQP1, FN1, TLR2, CD59, CXCL8, ENDOG, SH3GL2, FSCN1, PTGS2, MAPK3, NDUFA13, SLC2A1, DMBT1, BIRC5, SKP2, CCL5, TERF2, HSPB1, ITGAV, RASSF1, MUSK, STAT3, AKT1, MMP9, AIFM1,
MMP2, CD55, KRT4, XIAP, PARK7, VEGFC, G3BP1, BAD, DIABLO, RELA, MIR155, MYC, TERT, SOCS1, CAV1, MAP2K1, HSPG2, SRC, MGMT, TWIST1, STING1, BCL2, PROM1, NOS2, CCNB1,
EGFR, PIK3CA, MUC7, GALR2, SPTAN1
